Disease: developmental and epileptic encephalopathy 75
Species: Caenorhabditis elegans
Database: Alliance of Genome Resources disease annotations
Description: A developmental and epileptic encephalopathy characterized by onset in the first months of life of severe refractory seizures, multifocal spikes and hypsarrhythmia on EEG, severely impaired intellectual development with inability to walk, absent speech, and hypotonia with axial hyperreflexia that has material basis in homozygous or compound heterozygous mutation in the PARS2 gene on chromosome 1p32.3.
Identifier: DOID:0112211
Synonyms: DEE75; early infantile epileptic encephalopathy 75; EIEE75; PARS2-RELATED CONDITION
Parent terms: is a early infantile epileptic encephalopathy; is a autosomal recessive disease; is a developmental and epileptic encephalopathy
Evidence codes: IEA electronic annotation

Associated genes (1):
- pars-2 (Anticodon-binding domain-containing protein;Proline--tRNA ligase;putative proline--tRNA ligase, mitochondrial): implicated via orthology, IEA based on PARS2 (Hsa)
